Kinase: NEK9 (NIMA related kinase 9)
Species: Homo sapiens
Database: KEA3, PhosD.All library
Content: substrates predicted by PhosD

Predicted substrates (270):
ABI1, ABL1, ACTN1, ACTN2, AJUBA, AKT2, ANKFY1, ANKRA2, ANKRD28, ANKRD40, ANKRD44, ANKRD52, ARHGAP33, ARHGEF7, ASAP1, ATM, AURKA, AURKB, AXL, BARD1, BAZ1A, BCAR1, BCR, BLK, BLNK,
BRCA1, BTK, BUB1, BUB1B, CABP1, CALML5, CAPN1, CBL, CBLB, CD2AP, CDK2, CDK6, CDK7, CDKL2, CDKN2A, CHEK1, CHEK2, CHFR, CRK, CRKL, CSF1R, CSK, CSNK2A1, DBNL, DCUN1D1,
DGKI, DGKZ, DOCK4, ECT2, EGFR, ENAH, EPAS1, EPHA2, EPHA4, EPHA8, EPHB1, ERBB2, EZR, FGFR2, FGR, FLG, FLT1, FLT3, FNBP1, FRS2, FYB1, FYN, GIT1, GRAP2, GRB2,
GRK5, GSK3A, GSK3B, HCK, HDAC6, HIF1A, HIF3A, HIPK3, IGF1R, IKBKB, INPP5D, INPPL1, INSR, IRS1, ITK, ITSN1, ITSN2, JADE1, JAK2, KANK1, KANK2, KDR, KIT, LASP1, LATS1,
LCK, LCP2, LIMD1, LMO4, LPP, LRRK2, LTK, LYN, MAP3K11, MAP4K1, MAP4K4, MAPK14, MAPK3, MAPK6, MAPK8, MET, MKNK2, MLX, MLXIP, MLXIPL, MNT, MST1R, MTPN, MXD1, MXD4,
MYC, MYCN, MYH9, MYL12A, MYL6, MYO1E, N4BP2, NCK1, NCK2, NCOA1, NEBL, NECAB2, NEDD9, NEK6, NEK7, NEK9, NFKB1, NFKB2, NFKBIA, NINL, NOTCH1, NOTCH3, NTRK1, NUAK1, OSBPL6,
OSTF1, OTUD7A, PAK1, PAK3, PAK6, PCGF2, PDGFRA, PDGFRB, PHF1, PIAS4, PIK3CA, PIK3CB, PIK3R1, PIK3R2, PKMYT1, PLCG1, PLK1, PLS3, PPP1R13L, PRAM1, PRKCA, PRKCD, PRKCH, PRKCI, PRKCQ,
PRKCZ, PRKDC, PTK2, PTK2B, PTPN11, PTPN14, PTPN6, PXN, RAD23B, RANBP1, RASGRF1, RASGRP1, RBBP6, RBX1, RCC2, RCVRN, RET, RGPD4, RNF126, RNF139, RNF7, RPH3AL, RPS6KB1, S100A11, SGK1,
SH2B2, SH2D4A, SH3BP2, SH3GL2, SH3GL3, SH3KBP1, SHC1, SLA, SLA2, SNAP23, SNX18, SOCS1, SORBS1, SORBS2, SORBS3, SOS1, SPTA1, SPTAN1, SPTBN1, SRC, SREBF2, SRPK1, STAP2, STAT1, STAT3,
STAT5A, STAT5B, STK16, STK3, STK38, STUB1, SYK, TEK, TES, TGFB1I1, TGFBR1, TNS4, TOPORS, TP53BP2, TRAF4, TRAF6, TRIM21, TRIM28, TRIM32, TRIM8, TRIOBP, TRIP6, TRPV1, TTN, TYK2,
UBASH3A, UBASH3B, UBE2K, UBR5, UBXN7, USP20, USP33, VASP, VAV1, VAV2, VAV3, VHL, VRK3, WAS, WEE1, WNK1, WTIP, YES1, ZAP70, ZYX
